Organism: Caenorhabditis elegans
Source: TFLink, small- and large-scale evidence

Targets (95):
cnk-1, spd-5, exos-9, swsn-3, gcy-33, pph-4.1, prp-19, tag-124, lig-4, atad-3, cav-2, pinn-1, mex-1, asd-1, copz-1, npp-6, adm-4, mrpl-18, nrde-2, plrg-1, rpl-37A, spe-48, rae-1, chst-1, eas-1,
egg-5, mdt-8, bag-1, rpl-15, pdi-6, pole-1, cyn-10, ska-1, rps-23, col-71, ahsa-1, mrps-35, mppb-1, eel-1, wrt-3, bmy-1, hcp-6, ufd-3, idhg-1, dhhc-4, gfm-1, taf-12, mlcd-1, let-630, sup-35,
wdr-12, ints-8, rom-4, ttll-4, snr-1, sre-23, mff-2, coa-3, lem-2, jmjd-1.2, calu-2, eif-3.B, pfd-5, hda-11, gly-5, ced-5, mtcu-2, cest-5.1, emb-1, nmad-1, smu-2, atx-2, hach-1, spd-1, thoc-5,
cdc-48.1, akap-17A, sco-1, vps-20, zipt-9, tag-267, exos-8, sws-1, snx-13, cyn-4, tasp-1, set-2, rpl-35, mys-1, tag-266, bir-1, rab-7, cpsf-1, rict-1, dpm-3

Transcription factor: ceh-2 (Homeobox protein ceh-2)
